Organism: Macaca mulatta
Source: Gene Ontology annotations
Aspect: molecular function
Evidence codes: IBA biological aspect of ancestor; IEA electronic annotation

Genes annotated directly (2):
- DPAGT1: enables, IEA
- GNPTAB (N-acetylglucosamine-1-phosphate transferase subunits alpha and beta): enables, IEA; IBA

GO term: UDP-N-acetylglucosamine-lysosomal-enzyme N-acetylglucosaminephosphotransferase activity
Catalysis of the reaction: UDP-N-acetyl-D-glucosamine + lysosomal-enzyme D-mannose = UMP + lysosomal-enzyme N-acetyl-D-glucosaminyl-phospho-D-mannose.
Identifier: GO:0003976
Parent terms: is a phosphotransferase activity, for other substituted phosphate groups
